Organism: Rattus norvegicus
Source: miEAA, miRWalk GO mature

microRNAs (11):
rno-miR-30a-5p rno-miR-26a-5p rno-miR-1-3p rno-miR-16-5p rno-miR-15b-5p rno-miR-382-5p rno-miR-30e-5p rno-miR-290 rno-miR-30c-5p rno-miR-130a-3p rno-miR-30b-5p

microRNA set: GO0018107 peptidyl threonine phosphorylation
